Chromosomal Instability
Homo sapiens, Rat Genome Database disease ontology annotations

An increased tendency to acquire CHROMOSOME ABERRATIONS when various processes involved in chromosome replication, repair, or segregation are dysfunctional.

Identifier: DOID:9003882
Synonyms: Chromosomal Stability; Chromosome Instability; Chromosome Stability
Parent terms: is a Genomic Instability; is a Chromosome Aberrations
Evidence codes: EXP inferred from experiment

Genes annotated directly (8):
- CKAP5 (cytoskeleton associated protein 5): EXP from CTD PMID:24976383
- PPP2R2A (protein phosphatase 2 regulatory subunit Balpha): EXP from CTD PMID:25772433
- PPP2R5E (protein phosphatase 2 regulatory subunit B'epsilon): EXP from CTD PMID:25772433
- RPS3 (ribosomal protein S3): EXP from CTD PMID:25341047
- KIF11 (kinesin family member 11): EXP from CTD PMID:17974955
- PPP2R5C (protein phosphatase 2 regulatory subunit B'gamma): EXP from CTD PMID:25772433
- LXN (latexin): EXP from CTD PMID:25341047
- AURKA (aurora kinase A): EXP from CTD PMID:24976383
